Organism: Aspergillus nidulans FGSC A4
Source: Gene Ontology annotations
Aspect: molecular function
Evidence codes: IBA biological aspect of ancestor; IEA electronic annotation

Genes annotated directly (1):
- ANIA_04087 (ribosomal 40S subunit protein S3): enables, IEA

Genes annotated directly: enables, IBA; IEA (4):
ANIA_03629, ANIA_10978, ANIA_04736, ANIA_03947

Further genes annotated to more specific terms (1):
ANIA_06682

GO term: DNA-(apurinic or apyrimidinic site) endonuclease activity
Catalysis of the cleavage of the C-O-P bond in the AP site created when DNA glycosylase removes a damaged base, involved in the DNA base excision repair pathway (BER).
Identifier: GO:0003906
Synonyms: abasic deoxyendoribonuclease activity; AP deoxyendoribonuclease activity; apurinic deoxyendoribonuclease activity; apurinic/apyrimidinic endodeoxyribonuclease activity; apyrimidinic deoxyendoribonuclease activity; deoxyribonuclease (apurinic or apyrimidinic) activity
Parent terms: is a DNA endonuclease activity
Child terms with annotated genes: class I DNA-(apurinic or apyrimidinic site) endonuclease activity (3)
